# PARVB

Organism: Homo sapiens
Source: miEAA, miRTarBase mature

microRNAs (60):
hsa-let-7b-5p, hsa-miR-1178-3p, hsa-miR-122-5p, hsa-miR-1267, hsa-miR-1285-3p, hsa-miR-1287-5p, hsa-miR-1304-3p, hsa-miR-1306-5p, hsa-miR-143-5p, hsa-miR-204-3p, hsa-miR-2355-5p, hsa-miR-3121-5p, hsa-miR-3135b, hsa-miR-3153, hsa-miR-3155a, hsa-miR-3155b, hsa-miR-3187-5p, hsa-miR-340-3p, hsa-miR-3613-3p, hsa-miR-3622b-5p, hsa-miR-3652, hsa-miR-3664-5p, hsa-miR-367-5p, hsa-miR-3692-5p, hsa-miR-370-3p,
hsa-miR-371b-5p, hsa-miR-373-5p, hsa-miR-3929, hsa-miR-3934-3p, hsa-miR-4430, hsa-miR-4478, hsa-miR-4505, hsa-miR-4639-3p, hsa-miR-4646-5p, hsa-miR-4668-5p, hsa-miR-4684-5p, hsa-miR-4731-5p, hsa-miR-4797-5p, hsa-miR-484, hsa-miR-5007-5p, hsa-miR-501-5p, hsa-miR-504-3p, hsa-miR-5189-5p, hsa-miR-548c-3p, hsa-miR-5589-5p, hsa-miR-5693, hsa-miR-5698, hsa-miR-5787, hsa-miR-612, hsa-miR-616-5p,
hsa-miR-6499-3p, hsa-miR-6729-3p, hsa-miR-6733-5p, hsa-miR-6739-5p, hsa-miR-6771-3p, hsa-miR-6794-3p, hsa-miR-6827-3p, hsa-miR-6860, hsa-miR-6884-3p, hsa-miR-6893-3p
